GO term: retinal metabolic process
Species: Macaca mulatta
Database: Gene Ontology annotations
Description: The chemical reactions and pathways involving retinal, a compound that plays an important role in the visual process in most vertebrates. In the retina, retinal combines with opsins to form visual pigments. Retinal is one of the forms of vitamin A.
Identifier: GO:0042574
Synonyms: retinal metabolism; retinaldehyde metabolic process; retinaldehyde metabolism
Parent terms: is a retinoid metabolic process; is a aldehyde metabolic process; is a olefinic compound metabolic process
Aspect: biological process
Evidence codes: IBA biological aspect of ancestor; IEA electronic annotation; ISS sequence or structural similarity

Genes annotated directly (3):
- AKR1C1 (aldo-keto reductase family 1, member C1 (dihydrodiol dehydrogenase 1; 20-alpha (3-alpha)-hydroxysteroid dehydrogenase)): involved in, ISS
- BCO1 (beta-carotene oxygenase 1): involved in, IBA; IEA
- SDR16C5 (short chain dehydrogenase/reductase family 16C member 5): involved in, IBA; IEA

Genes annotated directly: involved in, IEA (5):
- LOC711440 (aldo-keto reductase family 1 member C3)
- CYP1B1 (cytochrome P450 family 1 subfamily B member 1)
- ABCA4 (ATP binding cassette subfamily A member 4)
- RDH10 (retinol dehydrogenase 10)
- ALDH1A3 (aldehyde dehydrogenase 1 family member A3)

Genes annotated directly: involved in, IBA (8):
- BCO2 (beta-carotene oxygenase 2)
- DHRS4 (dehydrogenase/reductase 4)
- DHRS4L1 (dehydrogenase/reductase (SDR family) member 4 like 1)
- LOC722798
- RDH11 (retinol dehydrogenase 11)
- RDH12 (retinol dehydrogenase 12)
- RDH13 (retinol dehydrogenase 13)
- RPE65 (retinoid isomerohydrolase RPE65)
